lamellipodium assembly
Xenopus laevis, Gene Ontology annotations

Formation of a lamellipodium, a thin sheetlike extension of the surface of a migrating cell.

Identifier: GO:0030032
Synonyms: lamellipodium biosynthesis; lamellipodium formation
Parent terms: is a lamellipodium organization; is a plasma membrane bounded cell projection assembly
Aspect: biological process
Evidence codes: IMP mutant phenotype; ISS sequence or structural similarity

Genes annotated directly (2):
- cav1.L (caveolin 1 L homeolog): acts upstream of or within negative effect, IMP PMID:33020520; IMP (occurs in motor neuron) PMID:33020520
- spef1.S (sperm flagellar 1 S homeolog): acts upstream of or within, ISS
